angiotensin-mediated vasodilation involved in regulation of systemic arterial blood pressure
Homo sapiens, Gene Ontology annotations

The process that increases the diameter of a blood vessel via the renin-angiotensin system.

Identifier: GO:0002033
Synonyms: vasodilation by angiotensin involved in regulation of systemic arterial blood pressure
Parent terms: is a negative regulation of systemic arterial blood pressure; is a vasodilation; part of maintenance of blood vessel diameter homeostasis by renin-angiotensin
Aspect: biological process
Evidence codes: IEA electronic annotation

Genes annotated directly (2):
- AGTR2 (angiotensin II receptor type 2): involved in, IEA
- MRGPRD (MAS related GPR family member D): involved in, IEA
